prolactin-releasing peptide receptor binding
Mus musculus, Gene Ontology annotations

Binding to a prolactin-releasing peptide receptor.

Identifier: GO:0031861
Parent terms: is a neuropeptide receptor binding
Aspect: molecular function
Evidence codes: IBA biological aspect of ancestor; IEA electronic annotation; ISO sequence orthology

Genes annotated directly (1):
- Prlh (prolactin releasing hormone): enables, IBA; ISO; IEA
